# ZBTB1 (zinc finger and BTB domain containing 1)

Organism: Homo sapiens
Source: ChEA3 tissue library, fibroblast
Content: genes co-expressed with the factor in samples of this tissue

Co-expressed genes (300):
CD164, UBE2Q2, SNAI2, CLIC4, FNDC3B, BACH1, CCSER2, UBE2D1, ZFAND5, KLHL9, TMEM165, P4HA1, SLC38A2, RAB6A, RSRP1, IFNAR1, MON2, DNAJC10, SCYL2, CNN3, TP53INP1, HECTD2, SAMTOR, F2R, ZBED6,
RAP1B, ARMCX3, TWF1, CLK1, KRR1, SH3BGRL, PPP1R2, VMP1, TENT2, SERINC1, SNX3, PAIP1, COPS2, PNRC1, TTC3, GLS, ERLEC1, PCDH18, ARMCX1, EXOC5, HIPK3, TMEM47, SLC30A9, HNRNPH2, PRKAR1A,
SGPP1, ELMOD2, RNF103, RAB23, PNRC2, SP3, PFN2, RAB1A, RCN1, ARPC5, SDCBP, ARF4, MARCHF7, YTHDF3, RAB2A, TMEM123, ABHD13, GNA13, ZKSCAN8, CALM2, GOLM2, DCPH1, FEM1C, SDC2, KLF12,
PHLDA1, ACAP2, UBE2D3, PYURF, DIS3, MOB1B, CDC50A, CUL5, BBS10, APPBP2, SMG1P5, FAP, ITGAV, TM9SF2, PPP1R3C, DUSP1, CMPK1, DDX3X, AP3S1, TTC14, PRKG1, PTP4A1, PRKAA1, VCAN, TMEM106B,
MFSD1, CLN5, SPPL2A, ADAM32, SLC35F5, CD46, SOCS5, LAPTM4A, DDX5, CCNG2, VAMP7, BCAP29, TRAPPC6B, SEC23A, FBXO30, TBC1D23, GPC6, SLC30A1, ARHGAP5, RHOBTB1, CNOT8, BNIP2, PLOD2, GOLPH3, TRAM1,
RPS6KB1, BMPR2, SCAF11, JAK2, CHMP1B, RAB10, STAG1, REST, FBXL3, CFAP97, VPS37A, STK17A, RAB18, MBNL1, C18orf32, TNFSF4, ADAM20P2, MCL1, MFAP3, SHOC2, TFPI, OR2C3, KRIT1, USP38, PPIP5K2,
TIPARP, AASDHPPT, BLTP3B, IL13RA1, SARAF, SC5D, PROS1, TRPM7, HIF1A, TMF1, UGGT2, CRNKL1, SLC30A5, IKBIP, ARL8B, GOPC, GPX8, SELENOF, FRS2, RP11-278C7.2, IL6ST, BZW1, SOCS4, EIF4G2, ITGA1,
IMPACT, PSMD6, TMX3, XBP1, FZD6, CAPZA2, GOLT1B, HSPE1-MOB4, ABCC4, STAM2, BNIP3P8, DNAJB14, HNRNPLL, FAS, AP3M1, RIMOC1, RNF11, CMTR2, GINM1, CCN2, ENTPD7, KDELR2, GS1-164F24.1, ADAM10, TCEAL8,
TCEA1, RP11-437B10.1, NAB1, ATP6AP2, TM9SF3, MINPP1, SPCS3, STK38L, CTB-96E2.2, GNB4, TMED7, SMAD4, ZFYVE16, CRYBG3, NCKAP1, FNTA, LINC03124, CTHRC1, DLC1, NDEL1, TFG, SLC25A46, ZNF655, RCHY1, RWDD3,
SNX14, ZNF597, OPHN1, GNG5, WTAP, VCPIP1, ITPRID2, EOGT, DGKI, YOD1, PJA2, ACTR3, CTD-2619J13.1, PUS7L, CDC27, ATG3, RBM7, CAPRIN1, CCDC90B, BTBD1, AK3, RWDD4, AK6, PTMAP6, LURAP1L,
C6orf120, CRH, RUFY2, MORF4L2, FILIP1L, TRA2B, SOS2, DNAAF2, MARK3P1, CTTNBP2NL, RNF19A, SBDS, NFE2L2, ZFAND6, TMEM167A, CALD1, ZNF29P, CIBAR1, EDIL3, FBXO11, PDIA3, GFPT1, SETX, SMIM15, AHR,
STK17B, DNAJB9, DPY19L4, DNAJB4, TSPAN3, RIC1, CD69, C5orf24, DCUN1D5, FBN1, RNF13, PLEKHF2, CSNK1G3, SEPTIN11, AK3P5, KIF5B, SEC24D, TRPS1, ITGB1, TBC1D12, GRSF1, CDH11, NAA30, FAM174A, RIN2
